beta-catenin destruction complex
Homo sapiens, miEAA, miRPathDB GO Cellular component mature

microRNAs (5):
- hsa-miR-744-5p
- hsa-miR-155-5p
- hsa-miR-1246
- hsa-miR-34c-3p
- hsa-miR-135a-5p
